# negative regulation of gastric acid secretion

Organism: Canis lupus familiaris
Source: Gene Ontology annotations
Aspect: biological process
Evidence codes: IBA biological aspect of ancestor; IEA electronic annotation

Any process that decreases the rate frequency or extent of gastric secretion. Gastric secretion is the regulated release of gastric acid (hydrochloric acid) by parietal or oxyntic cells during digestion.

Genes annotated directly (2):
- PTGER3 (prostaglandin E receptor 3): involved in, IBA; IEA
- TFF2 (trefoil factor 2): involved in, IBA; IEA

Further genes annotated to more specific terms (1):
SCT

Identifier: GO:0060455
Parent terms: is a negative regulation of secretion; is a regulation of gastric acid secretion; is a negative regulation of digestive system process
Regulates: negatively regulates gastric acid secretion
Child terms with annotated genes: negative regulation of gastrin-induced gastric acid secretion (1)
